microRNA set: female pregnancy
Species: Mus musculus
Database: miEAA, miRPathDB GO Biological process mature

microRNAs (11):
- mmu-miR-3074-1-3p
- mmu-miR-582-5p
- mmu-miR-466n-3p
- mmu-miR-23b-3p
- mmu-miR-23a-3p
- mmu-miR-135b-5p
- mmu-miR-532-5p
- mmu-miR-503-5p
- mmu-miR-511-5p
- mmu-miR-669m-3p
- mmu-miR-135a-5p
